Organism: Homo sapiens
Source: DisGeNET, all sources
Class: Congenital Abnormality

Score 0.1 to 0.3 (6):
- ADAR (adenosine deaminase RNA specific)
- LRP5 (LDL receptor related protein 5)
- MECP2 (methyl-CpG binding protein 2)
- MT-ATP6 (mitochondrially encoded ATP synthase 6)
- NUP62 (nucleoporin 62)
- CNGB3 (cyclic nucleotide gated channel subunit beta 3)

Score below 0.1, mostly text-mined (1):
AHR

Disease: Horizontal pendular nystagmus
UMLS: C1866180
